Organism: Homo sapiens
Source: ChEA3 tissue library, innate immunity
Content: genes co-expressed with the factor in samples of this tissue

Co-expressed genes (300):
KCNJ12, ERCC6L, MYO18B, TRMT6, TYW1, CCT2, HEATR1, UTP20, WDR75, RNF43, DPH2, CSE1L, USP45, DBIL5P2, LYG2, RP11-175P19.2, MROH2B, TPD52, XRCC6P2, NEK2, CTCF, GEMIN5, DDX21, HSP90AB1, BUB3,
ANKFN1, NOLC1, HSPD1, NUP153, WDR3, TSACC, PAICS, AHCTF1, DNAAF10, UBA2, ZNF587B, RBMX, NMD3P1, DPPA3, GFRAL, NAT10, RP11-151H2.3, BAZ1B, PDCD11, RP11-677M14.6, RLIG1, NFX1, OR11H12, EEF1DP6, HMGB1P16,
SRMP2, RP11-142L1.3, POLR2B, PCGF7P, HMGB1P7, RP11-1084A12.1, RP11-1060J15.3, CTD-2643K12.1, GART, OR2AO1P, CCDC187, FAM90A18, FAM90A19, FAM90A9, FAM90A16, RPS3AP41, SHLD2P2, CCT3, RPL36AP13, XBP1P1, RP11-236P24.1, CH17-60O17.7, NUP205, PRC1, RP11-480N24.4,
RPS6P7, ZNF146, SF3B3, RPL32P26, CCT6A, VARS1, NOL11, URB1, GMPS, OR11H13P, AC126365.1, CDC25A, RP11-50E11.2, SOSTDC1, DAO, MBD3L3, ARHGAP42, RP11-73E6.2, RPS6P16, CEP164P1, RP11-383F6.1, SYCE2, NCAPD2, AC003006.7, ATL2,
NAA15, PPAT, OTP, DNM1L, GNL3, KNL1, MCM8, IGKV1-9, SRPK1, TFDP1, HNRNPA1, PUS7, CENPE, ANAPC1, RP11-432M8.18, UCP3, RP11-209M4.1, RP11-766H1.1, RP11-472B18.1, FTLP15, PARPBP, KPNA2, BRIX1, TPX2, ST13P5,
RP11-834C11.7, RP11-767N6.2, TEX12, RP5-1009N12.1, TCP1, RBM27, ZNF776, AGK, BUB1, CAND1, DDX18, OBSCN-AS1, URB2, MCM4, DKC1, ILF3, TWNK, MAD2L1, OGFOD1, OR2A7, TRIP13, BUB1B, ZSCAN21, ZNF460, TOMM70,
DDIAS, EEF1A1, NCAPG, ZBTB35, SNX32, NCAPG2, SMC2, DHX9, TREML2, HMMR, TRAV29DV5, MATN1, DHX15, ATAD2, LRPPRC, NDC1, RPL6, ASPM, CENPF, PRKDC, RP11-95J11.1, RAN, XPO5, RPS26P56, RP11-599J14.2,
ODC1, FARSB, AURKA, POLR2D, SLFN13, ACLY, HSPA8, MTREX, DEPDC1, USP7, NME9, ZRSR2P1, TULP1, PSME3, PRPF19, RUMY3, MTND5P5, TICRR, TOP2A, PRR11, VIRMA, PARP1, TMPO, POLQ, DND1P1,
ORC1, KIF14, MTHFD1L, CCT5, REV1, UTP4, ZNF221, MKI67, AC005682.6, TUBB, CEP55, ARHGAP11A, PBK, PDS5A, XRCC6, AGAP10P, DPH7, RPSAP18, SUDS3, NUP160, SMARCC1, RBM26, NOM1, SIGLEC29P, KIF11,
NOP14, INCENP, RP11-464D20.2, SUPT16H, ZNF780B, ABCE1, OR11A1, PA2G4, XPO1, KIF4A, FAM50B, EPRS1, CDCA8, ONECUT2, TIMELESS, GINS1, SPDL1, MDC1, SIGLEC28P, SSRP1, PGAM5, PRAC2, KPNB1, KIFC1, ALDH18A1,
ZNF263, GPHN, RP11-603J24.9, NUP58, IPO7, GAS2, SLC23A3, STIL, SRSF1, MTF2, PIGFP2, INTS13, WDR12, CDCA2, NOP56, KIF2C, NUF2, DUSP5P1, RPL4, RP11-325P15.1, ANAPC4, DDX10, SMC4, FAM81A, TASOR2,
IPO5, ZNF197, EXOSC2, GTF2I, DLGAP5, WNT10B, ESAM, TTK, CYB5B, PLK1, WDR36, BRCA1, LSG1, ZNF705EP, ELAVL1, DEK, UCK2, THAP12P9, UFL1, PUM3, HNRNPAB, RPL7L1, KNTC1, HNRNPC, RP11-551L14.8

Transcription factor: NKRF (NFKB repressing factor)
